# PMC10243915-uxad037 Suppl Supplementary Table s1a.pdf-111-CAMK1 CAMK1

Organism: Homo sapiens
Source: Enrichr library Rummagene kinases
Set type: gene sets mined from supplementary tables of open-access papers
Resource: https://rummagene.com/

Genes (38):
ATP8A2, BUB3, CAVIN3, CCNF, CEACAM1, CEACAM5, CEACAM6, CEACAM7, COIL, DCST2, DIAPH1, DNAJA2, F8A1, F8A2, F8A3, FKBP9, GLA, GSPT1, GTF2IRD2, GTF2IRD2B, IRAK3, LYRM7, MLYCD, OCLN, OR5P3,
PSG1, PSG3, PSG4, PSG6, PSG7, PSG8, PSG9, RAB18, SCRT1, SEMA5A, SYT8, TXLNG, VPS72

Study: PMC10243915
